multiple mitochondrial dysfunctions syndrome 1
Rattus norvegicus, Rat Genome Database disease ontology annotations

A multiple mitochondrial dysfunctions syndrome that is characterized by weakness, respiratory failure, lack of neurologic development, lactic acidosis, and early death, and has material basis in autosomal recessive inheritance of homozygous or compound heterozygous mutation in the NFU1 iron-sulfur cluster scaffold gene on chromosome 2p13.

Identifier: DOID:0080133
Synonyms: MMDS1; NFU1 deficiency; NFU1-related condition
Parent terms: is a autosomal recessive disease; is a multiple mitochondrial dysfunctions syndrome
Evidence codes: ISO sequence orthology

Genes annotated directly (1):
- Nfu1 (NFU1 iron-sulfur cluster scaffold): ISO from OMIM; ISO from ClinVar PMID:16199547
